Set: RPS3
Species: Saccharomyces cerevisiae
Database: YeastEnrichr library PPI Hubs BioGRID 2018
Set type: interaction partners of the named gene

Genes (122):
ACS2, ADE5, ANP1, ARB1, ARD1, ASC1, BFR1, BRE5, CCT6, CDC28, CPR6, CRM1, DBP5, DBP8, DHH1, DSN1, ECM29, ENP1, ESC1, ESF1, ESF2, FIN1, FUN12, GAL4, GCN1,
GID7, GIS2, GNP1, GSP2, HBS1, HHF1, HOG1, HRR25, HSP82, HTA2, IXR1, KAP123, KRE33, KRI1, KRR1, LSG1, LTV1, MAK3, MCA1, MCM7, MDM20, MEX67, MOT1, MRD1, NAB2,
NAF1, NAM2, NAT4, NAT5, NOB1, NOC4, ORC1, PGI1, PHO91, PMP1, PRP19, PUF3, PWP2, RAI1, RDN18-1, RDN18-2, REB1, RIO2, RLP7, RPG1, RPL16A, RPL16B, RPL18A, RPL25, RPL2A,
RPN1, RPN10, RPN11, RPS10A, RPS2, RPS26A, RPS3, RPT5, RRB1, RRP1, RRP5, RVB1, RVB2, SAM50, SCD6, SEC63, SKI2, SLF1, SNL1, SPB4, SRO9, SRP1, SSA1, SSB1, SSB2,
SSZ1, STM1, TAF1, TIF35, TIF5, TMA20, TOM1, TPK2, TPK3, TSA1, UBC, UBP13, UBP3, ULP2, URB1, UTP14, VID24, VID30, VPS52, YAR1, YNK1, ZUO1
